Organism: Canis lupus familiaris
Source: Gene Ontology annotations
Aspect: cellular component
Evidence codes: IBA biological aspect of ancestor; IEA electronic annotation; ISS sequence or structural similarity

Genes annotated directly (4):
- A0A8I3PI79: part of, IEA
- GUCY1A1: part of, IBA; IEA
- GUCY1A2: part of, IBA; IEA
- GUCY1B1: part of, ISS; IEA

GO term: guanylate cyclase complex, soluble
Complex that possesses guanylate cyclase activity and is not bound to a membrane.
Identifier: GO:0008074
Parent terms: is a catalytic complex; part of cytosol
